Organism: Homo sapiens
Source: Probes & Drugs

Targets (5):
- RPS6KB1 (ribosomal protein S6 kinase B1): inhibitor; biochemical pActivity 6.01
- ROCK2 (Rho associated coiled-coil containing protein kinase 2): inhibitor; biochemical pActivity 6.74
- PKN2 (protein kinase N2): inhibitor; biochemical pActivity 5.75
- ROCK1 (Rho associated coiled-coil containing protein kinase 1): inhibitor; biochemical pActivity 6.64; cellular pActivity 8.7
- PRKG1 (protein kinase cGMP-dependent 1): inhibitor; biochemical pActivity 6.64

Compound: GSK248233A
